# WP_VEGFA_VEGFR2_SIGNALING

Organism: Homo sapiens
Source: MSigDB 2026.2.Hs, WikiPathways

VEGFA VEGFR2 signaling

Members (431):
ABCF2, ABL1, ACACA, ACACB, ACKR3, ACOT9, ACP1, ACTG1, ADAM10, ADAM9, ADAMTS1, ADAMTS9, ADRB2, AFDN, AKT1, AKT1S1, ALB, ALDOA, AMOT, ANXA1, AP2A1, AP2S1, APOLD1, ARF4, ARF6,
ARHGEF15, ARMCX1, ARNT, ARPC5L, ARRB2, ASCC3, ATF2, ATF4, ATF6, ATP6V0D1, ATP6V1E1, BCAR1, BCL2, BCL2L1, BIN1, BIRC5, BMP10, BMP2, BMX, BRD4, BSG, CACNA2D1, CALR, CALU, CAMKK2,
CAPN2, CAPZB, CAV1, CBL, CCDC124, CCL2, CCN1, CCN2, CCND1, CCRL2, CCT7, CDC42, CDC42BPB, CDH5, CFL1, CGNL1, CHAC1, CLIC1, CLTC, CNP, COPG1, CREB1, CREBBP, CRIP2, CRK,
CSK, CSRP1, CSRP2, CTNNA1, CTNNB1, CTNND1, CXCL8, CYBB, CYCS, CYP2C8, DECR1, DHX29, DHX36, DKK1, DLL4, DNAJA1, DNAJB4, DNAJB9, DOK1, DPM1, DSC1, DUSP5, EEA1, EGR1, EGR3,
EIF2A, EIF2AK3, EIF3D, EIF3F, EIF3H, EIF4E, EIF4G1, EIF4G2, ELK1, ELOA, ELOC, ENG, EPB41, EPHA2, EPHB2, EPN1, EPRS1, EPS15, ERG, ERN1, ETS1, EWSR1, EZR, F3, FADD,
FAF1, FAM120A, FARSB, FAS, FBXW11, FGA, FGB, FGD5, FGG, FHL2, FHOD1, FJX1, FLII, FLNB, FLT1, FMNL3, FN1, FOXO1, FOXO3, FOXO4, FRS2, FSCN1, FUT1, FXR2, FYN,
GAB1, GAPDH, GATA2, GIGYF2, GIPC1, GJA1, GLUD1, GPC1, GPX1, GRB10, GRB2, GRSF1, GSK3B, HBD, HBEGF, HDAC1, HDAC4, HDAC5, HDAC7, HDAC9, HERPUD1, HGS, HLX, HMGB1, HRAS,
HSP90AA1, HSPA1A, HSPB1, HTRA1, HYOU1, ICAM1, IDH2, IER5, IGFBP3, IGFBP7, INPP4B, INPP5K, IQGAP1, ITCH, ITGAV, ITGB1, ITGB3, ITGB5, JAG1, JUN, KANK1, KATNAL2, KCNC3, KDR, KL,
LARP7, LDB2, LDHA, LIMK1, LMAN1, LRRC59, LRRFIP2, LUC7L, MAP2K1, MAP2K2, MAP2K3, MAP2K4, MAP2K6, MAP2K7, MAP3K5, MAPK1, MAPK12, MAPK14, MAPK3, MAPK8, MAPK9, MAPKAP1, MAPKAPK2, MAPKAPK5, MDM2,
MEF2C, MICAL2, MIR1915HG, MKNK1, MLST8, MMP10, MMP14, MMP2, MMRN2, MOV10, MTOR, MYH11, MYH9, MYL2, MYO1C, MYO6, NAP1L1, NAPA, NCF1, NCF2, NCK1, NDRG1, NEXN, NFATC1, NFATC2,
NFKB1, NFKBIA, NOS3, NOTCH4, NOX4, NR4A1, NR4A2, NR4A3, NRARP, NRP2, NUCLEOLIN, NUMB, OCLN, OCRL, P4HA2, P4HB, PABPC1, PAK1, PAK2, PBK, PBXIP1, PDE4DIP, PDIA6, PDPK1, PFN1,
PGD, PGF, PGK1, PIK3CA, PIK3R1, PIK3R2, PLA2G4A, PLA2G5, PLAU, PLAUR, PLCB3, PLCG1, PLOD3, PNP, PPM1G, PPP1CA, PPP2CA, PPP3CA, PRDX2, PRDX6, PRKAA1, PRKAA2, PRKCA, PRKCB, PRKCD,
PRKCE, PRKCI, PRKCZ, PRKD1, PRKD2, PRKG1, PRKRA, PRMT2IP, PRRC2C, PSMD11, PSMD4, PTGS2, PTK2, PTK2B, PTMA, PTPN1, PTPN11, PTPN14, PTPN6, PTPN9, PTPRJ, PTPRZ1, PXN, QKI, RAB11A,
RAB37, RAB4A, RAB5A, RAC1, RACK1, RAF1, RAP1A, RAP1B, RAPGEF1, RBM39, RCAN1, RCAN2, RCN1, RELA, RHOA, RHOC, RHOJ, RICTOR, RND1, ROCK1, ROCK2, RPL10A, RPL13A, RPL18A, RPL26,
RPL27, RPL5, RPL7, RPLP2, RPS11, RPS6, RPS6KA5, RPS6KB1, S1PR1, SARS1, SCUBE2, SDCBP, SDF2L1, SELE, SEMA6D, SET, SH2D2A, SH3BGRL3, SHB, SHC1, SHC2, SHROOM2, SIAH2, SLC25A11, SLC25A25,
SLC2A14, SLC7A1, SLC8A1, SMARCA2, SND1, SOD2, SPIRE1, SRC, SRF, SRP54, SRPK1, SSR3, SSR4, STAM, STAT1, STAT3, STAT6, STIP1, SYNJ1, TAL1, TAOK2, TBCA, TEAD4, TFAM, TFCP2,
TKT, TMEM170A, TMOD1, TMOD3, TMSB10, TMSB4X, TNFRSF10C, TNFRSF25, TNXB, TPCN2, TPM3, TPP1, TRAF3IP2, TRIP4, TRPC1, TRPC3, TUBA1C, TUBB8, TXN, TXNDC5, TXNIP, UBAP2L, USP10, VAV2, VCL,
VEGFA, VPS39, WASF1, YWHAE, ZC3H15, ZNF555

Exact source: WP3888
